peptidase activity, acting on L-amino acid peptides (GO:0070011)
Caenorhabditis elegans, WormEnrichr library GO Molecular Function 2018

Set type: genes annotated to a Gene Ontology molecular function

Genes (46):
pas-1 sup-17 pbs-3 unc-71 zmp-3 T23G4.2 pbs-2 lat-1 nas-39 eif-3.H map-2 spe-4 acn-1 zmp-2 pas-7 pbs-1 pas-6 pas-2 pbs-6 sel-12 ced-3 gon-1 pbs-7 mig-17 pas-5
aph-1 hop-1 pas-3 pas-4 aph-2 D2030.2 nep-2 K07A3.3 clp-3 trpp-12 csn-5 pbs-4 rpn-2 rpn-11 zmp-1 pbs-5 grd-2 F37A4.5 lonp-1 rpn-1 lat-2
